# RNA polymerase III type 1 promoter sequence-specific DNA binding

Organism: Aspergillus nidulans FGSC A4
Source: Gene Ontology annotations
Aspect: molecular function
Evidence codes: IBA biological aspect of ancestor

Binding to a sequence of DNA that is a part of a type 1 promoter that controls transcription by RNA polymerase III. Type 1 promoters are found in 5S rRNA genes, downstream of the transcription start site within the sequence of the mature RNA, and require TFIIIA for recognition.

Genes annotated directly (1):
- ANIA_04949 (transcription factor TFIIIC subunit TFC6): contributes to, IBA

Identifier: GO:0001002
Parent terms: is a RNA polymerase III cis-regulatory region sequence-specific DNA binding; is a 5S rDNA binding
